GO term: positive regulation of calcium ion transport
Species: Homo sapiens
Database: Gene Ontology annotations
Description: Any process that activates or increases the frequency, rate or extent of the directed movement of calcium ions into, out of or within a cell, or between cells, by means of some agent such as a transporter or pore.
Identifier: GO:0051928
Synonyms: positive regulation of calcium transport; up regulation of calcium ion transport; up-regulation of calcium ion transport; upregulation of calcium ion transport
Parent terms: is a positive regulation of monoatomic ion transport; is a regulation of calcium ion transport
Regulates: positively regulates calcium ion transport
Child terms with annotated genes: positive regulation of calcium ion import (23); positive regulation of calcium ion import into sarcoplasmic reticulum (2); positive regulation of calcium ion transmembrane transport (55)
Aspect: biological process
Evidence codes: IDA direct assay; IEA electronic annotation; IMP mutant phenotype; ISS sequence or structural similarity; NAS non-traceable author statement

Genes annotated directly (22):
- WNK3 (WNK lysine deficient protein kinase 3): involved in, IMP PMID:18768590
- LILRA2 (leukocyte immunoglobulin like receptor A2): involved in, IDA (occurs in monocyte) PMID:12393390
- ATP2B1 (ATPase plasma membrane Ca2+ transporting 1): involved in, ISS; IEA
- STIM2 (stromal interaction molecule 2): involved in, IDA PMID:17905723; IMP PMID:18160041
- FFAR1 (free fatty acid receptor 1): involved in, IDA PMID:24130766; IEA
- P2RX4 (purinergic receptor P2X 4): involved in, NAS PMID:15130891
- LILRA5 (leukocyte immunoglobulin like receptor A5): involved in, IDA (occurs in monocyte) PMID:12393390
- CACNB2 (calcium voltage-gated channel auxiliary subunit beta 2): involved in, IDA PMID:1309651
- CAMK2A (calcium/calmodulin dependent protein kinase II alpha): involved in, ISS
- CCL3 (C-C motif chemokine ligand 3): involved in, IDA PMID:15764707; IDA PMID:8699119
- CREB3 (cAMP responsive element binding protein 3): involved in, IMP PMID:15001559
- ANK2 (ankyrin 2): involved in, ISS
- CCL5 (C-C motif chemokine ligand 5): involved in, IDA PMID:8699119
- MYLK (myosin light chain kinase): involved in, IDA PMID:16284075
- CRACR2A (calcium release activated channel regulator 2A): involved in, IMP PMID:20418871
- TRPC6 (transient receptor potential cation channel subfamily C member 6): acts upstream of or within, IDA PMID:10998353
- F2R (coagulation factor II thrombin receptor): involved in, ISS
- CCL4 (C-C motif chemokine ligand 4): involved in, IDA PMID:8699119
- ORAI1 (ORAI calcium release-activated calcium modulator 1): involved in, IDA PMID:16645049; IDA PMID:16733527; IDA PMID:16766533; IDA PMID:16807233
- CACNA1D (calcium voltage-gated channel subunit alpha1 D): involved in, IDA PMID:1309651
- WFS1 (wolframin ER transmembrane glycoprotein): involved in, IDA PMID:16989814
- CCR1 (C-C motif chemokine receptor 1): involved in, IDA PMID:15764707

Genes annotated directly: involved in, IEA (4):
HCRT LPAR3 MCHR1 TSPO

Further genes annotated to more specific terms (66):
- ADCYAP1R1 (ADCYAP receptor type I)
- AKAP5 (A-kinase anchoring protein 5)
- AKAP6 (A-kinase anchoring protein 6)
- APLNR (apelin receptor)
- ASPH (aspartate beta-hydroxylase)
- ATP2A1 (ATPase sarcoplasmic/endoplasmic reticulum Ca2+ transporting 1)
- BDKRB1 (bradykinin receptor B1)
- CAPN3 (calpain 3)
- CASQ1 (calsequestrin 1)
- CASR (calcium sensing receptor)
- CAV1 (caveolin 1)
- CCL2 (C-C motif chemokine ligand 2)
- CD19 (CD19 molecule)
- CD4 (CD4 molecule)
- CEMIP (cell migration inducing hyaluronidase 1)
- CX3CL1 (C-X3-C motif chemokine ligand 1)
- CXCL10 (C-X-C motif chemokine ligand 10)
- CXCL11 (C-X-C motif chemokine ligand 11)
- CXCL12 (C-X-C motif chemokine ligand 12)
- CXCL9 (C-X-C motif chemokine ligand 9)
- CXCR3 (C-X-C motif chemokine receptor 3)
- DRD1 (dopamine receptor D1)
- F2 (coagulation factor II, thrombin)
- F2RL3 (F2R like thrombin or trypsin receptor 3)
- G6PD (glucose-6-phosphate dehydrogenase)
- GCG (glucagon)
- GPER1 (G protein-coupled estrogen receptor 1)
- GRIN1 (glutamate ionotropic receptor NMDA type subunit 1)
- GRM6 (glutamate metabotropic receptor 6)
- GSTO1 (glutathione S-transferase omega 1)
- IL13 (interleukin 13)
- ISL1 (ISL LIM homeobox 1)
- LACRT (lacritin)
- LGALS3 (galectin 3)
- MIR1-1 (microRNA 1-1)
- MS4A1 (membrane spanning 4-domains A1)
- NPSR1 (neuropeptide S receptor 1)
- NTSR1 (neurotensin receptor 1)
- P2RX1 (purinergic receptor P2X 1)
- P2RX2 (purinergic receptor P2X 2)
- P2RX3 (purinergic receptor P2X 3)
- P2RX5 (purinergic receptor P2X 5)
- P2RX7 (purinergic receptor P2X 7)
- P2RY6 (pyrimidinergic receptor P2Y6)
- PDGFB (platelet derived growth factor subunit B)
- PDGFRB (platelet derived growth factor receptor beta)
- PDPK1 (3-phosphoinositide dependent protein kinase 1)
- PLA2G1B (phospholipase A2 group IB)
- PLCG1 (phospholipase C gamma 1)
- PPP3CA (protein phosphatase 3 catalytic subunit alpha)
- PPP3CB (protein phosphatase 3 catalytic subunit beta)
- PPP3CC (protein phosphatase 3 catalytic subunit gamma)
- PPP3R1 (protein phosphatase 3 regulatory subunit B, alpha)
- PPP3R2 (protein phosphatase 3 regulatory subunit B, beta)
- SNCA (synuclein alpha)
- SRI (sorcin)
- STC1 (stanniocalcin 1)
- STRIT1 (small transmembrane regulator of ion transport 1)
- THY1 (Thy-1 cell surface antigen)
- TOR2A (torsin family 2 member A)
- TRPC1 (transient receptor potential cation channel subfamily C member 1)
- TRPC3 (transient receptor potential cation channel subfamily C member 3)
- TRPV2 (transient receptor potential cation channel subfamily V member 2)
- TRPV3 (transient receptor potential cation channel subfamily V member 3)
- UCN (urocortin)
- XCL1 (X-C motif chemokine ligand 1)
